Organism: Mus musculus (genes given as human orthologs)
Source: Harmonizome dataset MPO Gene-Phenotype Associations
Set type: phenotype
Association: gene-phenotype associations from phenotyping studies of knockout mice
Measurement: association by various assays depending on phenotype

Genes (96):
IL6 NRL CEP290 GNGT1 CLN8 RS1 SEMA4A ARL3 CACNA2D4 PDE6B FSCN2 PFDN5 TUB PROM1 CCDC66 ATP8A2 NR2E1 ATXN7 APOE POU4F2 NR2E3 CHM RD3 NAGLU NDP
WHRN TSPAN12 DNAJC5 ROM1 E2F1 ERC2 RHO LGR4 OAT SIRT1 LRAT CRX ABCA4 PANK2 LRP5 UCHL3 CLCN2 ATP1B2 TP53BP2 NXNL1 TULP1 OPA3 PDE6A LARGE1 ALMS1
PRPH2 RPE65 ATOH7 RP1 CACNA1F OTX2 GUCA1A MFRP CABP4 CCR2 RBP3 ASIC3 SAXO6 FKRP NPHP1 CLCN7 AHI1 RPL24 MCOLN1 RPGRIP1 AGTPBP1 RPGR SLC4A7 CCL13 GNAT1
BBS12 RDH13 C1QTNF5 RP1L1 VLDLR ELOVL4 BBS1 ARL6 CX3CR1 NPHP4 LMO7 MAB21L1 CRB1 FOS MAP1B UNC119 FOXF2 MERTK AIPL1 RRAS2 POMGNT1

Gene list: abnormal retinal outer nuclear layer morphology
any structural anomaly of the retinal layer that contains the nuclei and cell bodies of rods and cones (Mammalian Phenotype Ontology, MP_0003731)
Link: http://www.informatics.jax.org/searches/Phat.cgi?id=MP:0003731
